GO term: retromer, cargo-selective complex
Species: Drosophila melanogaster
Database: Gene Ontology annotations
Description: The trimeric subcomplex of the retromer, believed to be closely associated with the membrane. This trimeric complex is responsible for recognizing and binding to cargo molecules. The complex comprises three Vps proteins in both yeast and mammalian cells: Vps35p, Vps29p, and Vps26p in yeast, and VPS35, VPS29 and VPS26A or VPS26B in mammals.
Identifier: GO:0030906
Synonyms: cargo-selective retromer subcomplex; retromer complex, inner shell; retromer CSC; retromer, cargo recognition complex; retromer, CRC
Parent terms: is a membrane protein complex; part of retromer complex
Aspect: cellular component
Evidence codes: IBA biological aspect of ancestor; IEA electronic annotation; ISS sequence or structural similarity

Genes annotated directly (4):
- CG4074 (uncharacterized protein): part of, ISS
- Vps26 (Vacuolar protein sorting 26): part of, ISS; IBA
- Vps29 (Vacuolar protein sorting 29): part of, ISS
- Vps35 (Vacuolar protein sorting 35): part of, IEA; ISS
